Hallucinations
Homo sapiens, Human Phenotype Ontology gene annotations

Perceptions in a conscious and awake state that, in the absence of external stimuli, have qualities of real perception. These perceptions are vivid, substantial, and located in external objective space.

Identifier: HP:0000738
Synonyms: Hallucination; Sensory hallucination
Parent terms: is a Abnormal experience of reality
Child terms with annotated genes: Visual hallucination (31); Auditory hallucination (20); Sleep related hallucination (10)

Genes with this phenotype in their diseases (117):
- EPG5 (ectopic P-granules 5 autophagy tethering factor): neurodevelopmental disorder with parkinsonism or other movement abnormalities (OMIM:621506, 3/7)
- CHCHD10 (coiled-coil-helix-coiled-coil-helix domain containing 10): Frontotemporal dementia with motor neuron disease (ORPHA:275872, frequent)
- MTHFR (methylenetetrahydrofolate reductase): schizophrenia (OMIM:181500)
- UPF3B (UPF3B regulator of nonsense mediated mRNA decay): Lujan-Fryns syndrome (ORPHA:776, occasional)
- ALDH5A1 (aldehyde dehydrogenase 5 family member A1): succinic semialdehyde dehydrogenase deficiency (OMIM:271980)
- ECM1 (extracellular matrix protein 1): lipoid proteinosis (OMIM:247100)
- PRNP (prion protein (Kanno blood group)): Inherited Creutzfeldt-Jakob disease (ORPHA:282166, occasional); Fatal familial insomnia (ORPHA:466, frequent); inherited Creutzfeldt-Jakob disease (OMIM:123400)
- C9orf72 (C9orf72-SMCR8 complex subunit): frontotemporal dementia and/or amyotrophic lateral sclerosis 1 (OMIM:105550)
- MED12 (mediator complex subunit 12): Lujan-Fryns syndrome (ORPHA:776, occasional)
- NR4A2 (nuclear receptor subfamily 4 group A member 2): late-onset Parkinson disease (OMIM:168600, occasional)
- TNFSF4 (TNF superfamily member 4): Narcolepsy type 1 (ORPHA:2073, very frequent)
- TRRAP (transformation/transcription domain associated protein): developmental delay with or without dysmorphic facies and autism (OMIM:618454, 1/1)
- GRN (granulin precursor): GRN-related frontotemporal lobar degeneration with Tdp43 inclusions (OMIM:607485)
- SYNJ1 (synaptojanin 1): Young-onset Parkinson disease (ORPHA:2828, frequent)
- PRDM8 (PR/SET domain 8): early-onset Lafora body disease (OMIM:616640)
- ATXN8OS (ATXN8 opposite strand lncRNA): late-onset Parkinson disease (OMIM:168600, occasional)
- TGFBR2 (transforming growth factor beta receptor 2): Lynch syndrome (ORPHA:144, occasional)
- PIK3CA (phosphatidylinositol-4,5-bisphosphate 3-kinase catalytic subunit alpha): Lynch syndrome (ORPHA:144, occasional)
- MAPT (microtubule associated protein tau): late-onset Parkinson disease (OMIM:168600, occasional)
- HTRA2 (HtrA serine peptidase 2): Young-onset Parkinson disease (ORPHA:2828, frequent)
- TOMM40 (translocase of outer mitochondrial membrane 40): Early-onset autosomal dominant Alzheimer disease (ORPHA:1020, very frequent)
- UCHL1 (ubiquitin C-terminal hydrolase L1): Young-onset Parkinson disease (ORPHA:2828, frequent)
- OPA1 (OPA1 mitochondrial dynamin like GTPase): Autosomal dominant optic atrophy, classic form (ORPHA:98673, very rare)
- HMBS (hydroxymethylbilane synthase): Acute intermittent porphyria (ORPHA:79276, occasional)
- HTT (huntingtin): Huntington disease (ORPHA:399, frequent)
- PINK1 (PTEN induced kinase 1): Young-onset Parkinson disease (ORPHA:2828, frequent)
- PMS1 (PMS1 homolog 1, mismatch repair system component): Lynch syndrome (ORPHA:144, occasional)
- SPART (spartin): Autosomal recessive spastic paraplegia type 20 (ORPHA:101000, occasional)
- MSH2 (mutS homolog 2): Lynch syndrome (ORPHA:144, occasional)
- SQSTM1 (sequestosome 1): Frontotemporal dementia with motor neuron disease (ORPHA:275872, frequent)
- ATM (ATM serine/threonine kinase): Familial colorectal cancer Type X (ORPHA:440437, occasional)
- TTC19 (tetratricopeptide repeat domain 19): mitochondrial complex III deficiency nuclear type 2 (OMIM:615157)
- SEMA4A (semaphorin 4A): Familial colorectal cancer Type X (ORPHA:440437, occasional)
- CPOX (coproporphyrinogen oxidase): hereditary coproporphyria (OMIM:121300)
- APOL2 (apolipoprotein L2): schizophrenia (OMIM:181500)
- SNCA (synuclein alpha): autosomal dominant Parkinson disease 4 (OMIM:605543); Young-onset Parkinson disease (ORPHA:2828, frequent); autosomal dominant Parkinson disease 1 (OMIM:168601, 1/3)
- SLC25A13 (solute carrier family 25 member 13): Citrullinemia type II (ORPHA:247585, frequent)
- DCAF17 (DDB1 and CUL4 associated factor 17): Woodhouse-Sakati syndrome (ORPHA:3464, occasional); Woodhouse-Sakati syndrome (OMIM:241080, occasional)
- DRD3 (dopamine receptor D3): schizophrenia (OMIM:181500)
- BPTF (bromodomain PHD finger transcription factor): 17q24.2 microdeletion syndrome (ORPHA:529962, occasional)
- FUS (FUS DNA/RNA binding protein): Frontotemporal dementia with motor neuron disease (ORPHA:275872, frequent)
- ZDHHC9 (zDHHC palmitoyltransferase 9): Lujan-Fryns syndrome (ORPHA:776, occasional)
- POLD1 (DNA polymerase delta 1, catalytic subunit): Familial colorectal cancer Type X (ORPHA:440437, occasional)
- GCSH (glycine cleavage system protein H): multiple mitochondrial dysfunctions syndrome 7 (OMIM:620423, 1/1)
- PPT1 (palmitoyl-protein thioesterase 1): neuronal ceroid lipofuscinosis 1 (OMIM:256730)
- PSEN1 (presenilin 1): Early-onset autosomal dominant Alzheimer disease (ORPHA:1020, very frequent)
- DNM1L (dynamin 1L): Autosomal dominant optic atrophy, classic form (ORPHA:98673, very rare)
- LRRC7 (leucine rich repeat containing 7): autosomal dominant intellectual developmental disorder 77 (OMIM:621415, 1/1)
- JPH3 (junctophilin 3): Huntington disease-like 2 (OMIM:606438)
- HLA-DRB1 (major histocompatibility complex, class II, DR beta 1): Narcolepsy type 2 (ORPHA:83465, very frequent); Narcolepsy type 1 (ORPHA:2073, very frequent)
- TTR (transthyretin): amyloidosis, hereditary systemic 1 (OMIM:105210, 1/4)
- APP (amyloid beta precursor protein): Early-onset autosomal dominant Alzheimer disease (ORPHA:1020, very frequent)
- ALAD (aminolevulinate dehydratase): Porphyria due to ALA dehydratase deficiency (ORPHA:100924, occasional)
- ATP7B (ATPase copper transporting beta): Wilson disease (ORPHA:905, occasional)
- EPCAM (epithelial cell adhesion molecule): Lynch syndrome (ORPHA:144, occasional)
- RPS20 (ribosomal protein S20): Familial colorectal cancer Type X (ORPHA:440437, occasional)
- DAOA (D-amino acid oxidase activator): schizophrenia (OMIM:181500)
- TBP (TATA-box binding protein): late-onset Parkinson disease (OMIM:168600, occasional); spinocerebellar ataxia type 17 (OMIM:607136)
- CHEK2 (checkpoint kinase 2): Familial colorectal cancer Type X (ORPHA:440437, occasional)
- CISD2 (CDGSH iron sulfur domain 2): Wolfram syndrome (ORPHA:3463, occasional)
- NDP (norrin cystine knot growth factor NDP): Norrie disease (OMIM:310600); Norrie disease (ORPHA:649, occasional)
- RTN4R (reticulon 4 receptor): schizophrenia (OMIM:181500)
- ATP13A2 (ATPase cation transporting 13A2): autosomal recessive spastic paraplegia type 78 (OMIM:617225, 1/5); Kufor-Rakeb syndrome (OMIM:606693, 2/4); Autosomal recessive spastic paraplegia type 78 (ORPHA:513436, very rare)
- ADH1C (alcohol dehydrogenase 1C (class I), gamma polypeptide): late-onset Parkinson disease (OMIM:168600, occasional)
- CLTRN (collectrin, amino acid transport regulator): Hartnup disease (ORPHA:2116, very frequent)
- P2RY11 (purinergic receptor P2Y11): Narcolepsy type 1 (ORPHA:2073, very frequent)
- SORL1 (sortilin related receptor 1): Early-onset autosomal dominant Alzheimer disease (ORPHA:1020, very frequent)
- MLH1 (mutL homolog 1): Lynch syndrome (ORPHA:144, occasional)
- ARSA (arylsulfatase A): Metachromatic leukodystrophy, late infantile form (ORPHA:309256, occasional); Metachromatic leukodystrophy, adult form (ORPHA:309271, frequent); Metachromatic leukodystrophy, juvenile form (ORPHA:309263, occasional); 1 more
- PPIB (peptidylprolyl isomerase B): Autosomal dominant optic atrophy, classic form (ORPHA:98673, very rare)
- SLC2A3 (solute carrier family 2 member 3): Huntington disease (ORPHA:399, frequent)
- RAB3A (RAB3A, member RAS oncogene family): Spinocerebellar ataxia 52 (OMIM:621535, 2/2)
- DNAJC6 (DnaJ heat shock protein family (Hsp40) member C6): juvenile onset Parkinson disease 19A (OMIM:615528); Young-onset Parkinson disease (ORPHA:2828, frequent)
- CYP27A1 (cytochrome P450 family 27 subfamily A member 1): Cerebrotendinous xanthomatosis (ORPHA:909, occasional); cerebrotendinous xanthomatosis (OMIM:213700)
- BCS1L (BCS1 ubiquinol-cytochrome c reductase complex chaperone): mitochondrial complex III deficiency nuclear type 1 (OMIM:124000)
- ATXN2 (ataxin 2): late-onset Parkinson disease (OMIM:168600, occasional)
- PSAP (prosaposin): Metachromatic leukodystrophy, late infantile form (ORPHA:309256, occasional); Metachromatic leukodystrophy, adult form (ORPHA:309271, frequent); Metachromatic leukodystrophy, juvenile form (ORPHA:309263, occasional)
- TREM2 (triggering receptor expressed on myeloid cells 2): Early-onset autosomal dominant Alzheimer disease (ORPHA:1020, very frequent)
- CHI3L1 (chitinase 3 like 1): schizophrenia (OMIM:181500)
- VCP (valosin containing protein): Frontotemporal dementia with motor neuron disease (ORPHA:275872, frequent)
- NPAT (nuclear protein, coactivator of histone transcription): Familial colorectal cancer Type X (ORPHA:440437, occasional)
- MAN2B1 (mannosidase alpha class 2B member 1): Alpha-mannosidosis, infantile form (ORPHA:309282, occasional); Alpha-mannosidosis, adult form (ORPHA:309288, occasional)
- PSEN2 (presenilin 2): Early-onset autosomal dominant Alzheimer disease (ORPHA:1020, very frequent)
- MOG (myelin oligodendrocyte glycoprotein): Narcolepsy type 1 (ORPHA:2073, very frequent)
- PODXL (podocalyxin like): Young-onset Parkinson disease (ORPHA:2828, frequent)
- ATXN3 (ataxin 3): late-onset Parkinson disease (OMIM:168600, occasional)
- SYN2 (synapsin II): schizophrenia (OMIM:181500)
- BRCA2 (BRCA2 DNA repair associated): Familial colorectal cancer Type X (ORPHA:440437, occasional)
- PMS2 (PMS1 homolog 2, mismatch repair system component): Lynch syndrome (ORPHA:144, occasional)
- PARK7 (Parkinsonism associated deglycase): Young-onset Parkinson disease (ORPHA:2828, frequent)
- HLA-DQB1 (major histocompatibility complex, class II, DQ beta 1): Narcolepsy type 2 (ORPHA:83465, very frequent); Narcolepsy type 1 (ORPHA:2073, very frequent); inherited Creutzfeldt-Jakob disease (OMIM:123400)
- BCKDHA (branched chain keto acid dehydrogenase E1 subunit alpha): maple syrup urine disease type 1A (OMIM:248600)
- BMPR1A (bone morphogenetic protein receptor type 1A): Familial colorectal cancer Type X (ORPHA:440437, occasional)
- PRKN (parkin RBR E3 ubiquitin protein ligase): Young-onset Parkinson disease (ORPHA:2828, frequent)
- MSH6 (mutS homolog 6): Lynch syndrome (ORPHA:144, occasional)
- HTRA1 (HtrA serine peptidase 1): cerebral arteriopathy, autosomal recessive, with subcortical infarcts and leukoencephalopathy 2 (OMIM:600142, 1/1)
- KRAS (KRas proto-oncogene, GTPase): Lynch syndrome (ORPHA:144, occasional)
- WFS1 (wolframin ER transmembrane glycoprotein): Wolfram syndrome (ORPHA:3463, occasional)
- CTSH (cathepsin H): Narcolepsy type 1 (ORPHA:2073, very frequent)
- RAB32 (RAB32, member RAS oncogene family): Parkinson disease 26, autosomal dominant, susceptibility to (OMIM:620923, 2/3)
- HTR2A (5-hydroxytryptamine receptor 2A): schizophrenia (OMIM:181500)
- DISC2 (disrupted in schizophrenia 2): schizophrenia (OMIM:181500)
- SNCAIP (synuclein alpha interacting protein): late-onset Parkinson disease (OMIM:168600, occasional)
- SLC6A19 (solute carrier family 6 member 19): Hartnup disease (ORPHA:2116, very frequent)
- ZNF365 (zinc finger protein 365): Narcolepsy type 2 (ORPHA:83465, very frequent); Narcolepsy type 1 (ORPHA:2073, very frequent)
- PPOX (protoporphyrinogen oxidase): Variegate porphyria (ORPHA:79473, very rare)
- GBA1 (glucosylceramidase beta 1): late-onset Parkinson disease (OMIM:168600, occasional)
- ALDH4A1 (aldehyde dehydrogenase 4 family member A1): Hyperprolinemia type 2 (ORPHA:79101, occasional)
- MT-TT (mitochondrially encoded tRNA threonine): late-onset Parkinson disease (OMIM:168600, occasional)
- VPS13C (vacuolar protein sorting 13 homolog C): autosomal recessive early-onset Parkinson disease 23 (OMIM:616840, 1/3); Young-onset Parkinson disease (ORPHA:2828, frequent)
- TBK1 (TANK binding kinase 1): Frontotemporal dementia with motor neuron disease (ORPHA:275872, frequent)
- HCRT (hypocretin neuropeptide precursor): Narcolepsy type 2 (ORPHA:83465, very frequent); Narcolepsy type 1 (ORPHA:2073, very frequent)
- LRRK2 (leucine rich repeat kinase 2): Young-onset Parkinson disease (ORPHA:2828, frequent)
- PSMD12 (proteasome 26S subunit, non-ATPase 12): 17q24.2 microdeletion syndrome (ORPHA:529962, occasional)
- MUTYH (mutY DNA glycosylase): Familial colorectal cancer Type X (ORPHA:440437, occasional)
- TARDBP (TAR DNA binding protein): Frontotemporal dementia with motor neuron disease (ORPHA:275872, frequent)
- POLE (DNA polymerase epsilon, catalytic subunit): Familial colorectal cancer Type X (ORPHA:440437, occasional)

Genes in whose patients this phenotype was looked for and not seen (2):
- CHCHD2 (coiled-coil-helix-coiled-coil-helix domain containing 2): Parkinson disease 22, autosomal dominant (OMIM:616710, 0/12)
- WFS1 : Wolfram-like syndrome (OMIM:614296, 0/3)

Further genes annotated to more specific terms (33):
- FIG4 (FIG4 phosphoinositide 5-phosphatase)
- CLN6 (CLN6 transmembrane ER protein)
- CACNA1A (calcium voltage-gated channel subunit alpha1 A)
- P4HA2 (prolyl 4-hydroxylase subunit alpha 2)
- SCN3A (sodium voltage-gated channel alpha subunit 3)
- VPS35 (VPS35 retromer complex component)
- NPRL3 (NPR3 like, GATOR1 complex subunit)
- FBXO7 (F-box protein 7)
- LGI1 (leucine rich glioma inactivated 1)
- TRANK1 (tetratricopeptide repeat and ankyrin repeat containing 1)
- PTPN22 (protein tyrosine phosphatase non-receptor type 22)
- NOTCH3 (notch receptor 3)
- SNCB (synuclein beta)
- EIF4G1 (eukaryotic translation initiation factor 4 gamma 1)
- CDH2 (cadherin 2)
- CSF1R (colony stimulating factor 1 receptor)
- DEPDC5 (DEP domain containing 5, GATOR1 subcomplex subunit)
- MMACHC (metabolism of cobalamin associated C)
- PUS3 (pseudouridine synthase 3)
- GIGYF2 (GRB10 interacting GYF protein 2)
- CEP85L (centrosomal protein 85L)
- MICAL1 (microtubule associated monooxygenase, calponin and LIM domain containing 1)
- PDGFRB (platelet derived growth factor receptor beta)
- ABCB1 (ATP binding cassette subfamily B member 1)
- EPM2A (EPM2A glucan phosphatase, laforin)
- SON (SON DNA and RNA binding protein)
- DNMT1 (DNA methyltransferase 1)
- RELN (reelin)
- NPRL2 (NPR2 like, GATOR1 complex subunit)
- HLA-B (major histocompatibility complex, class I, B)
- DNAJC5 (DnaJ heat shock protein family (Hsp40) member C5)
- DNAJC13 (DnaJ heat shock protein family (Hsp40) member C13)
- NHLRC1 (NHL repeat containing E3 ubiquitin protein ligase 1)
